Organism: Homo sapiens
Source: DisGeNET, all sources
Class: Disease or Syndrome

Score 0.1 to 0.3 (7):
FGFR1, FGFR2, MUSK, WNT7A, GDF5, NOG, PTDSS1

Disease: Ankylosis of the elbow joint
UMLS: C0409477
